microRNA set: phosphate-containing compound metabolic process (GO:0006796)
Species: Mus musculus
Database: miEAA, GO Annotations indirect mature

microRNAs (9):
mmu-miR-129-5p, mmu-miR-130b-3p, mmu-miR-155-5p, mmu-miR-181b-5p, mmu-miR-223-3p, mmu-miR-29b-2-5p, mmu-miR-340-5p, mmu-miR-5101, mmu-miR-9-5p
